# PMC2782644__F5

Organism: Homo sapiens
Source: Harmonizome dataset PFOCR Pathway Figure Associations 2023
Set type: pathway

Differentiating Human Multipotent Mesenchymal Stromal Cells Regulate microRNAs (Pathway Figure Optical Character Recognition, )

Genes (10):
AHR, CBL, FOS, HCFC1, MYC, NFKB1, PDGFRA, PDGFRB, STAT3, TGFB1

Study: PMC2782644
Link: https://pfocr.wikipathways.org/figures/PMC2782644__F5.html
